# regulation of nucleus organization

Organism: Rattus norvegicus
Source: Gene Ontology annotations
Aspect: biological process
Evidence codes: IMP mutant phenotype; ISO sequence orthology

Any process that modulates the frequency, rate or extent of nucleus organization.

Genes annotated directly (2):
- Nfe2l1 (NFE2 like bZIP transcription factor 1): acts upstream of or within, ISO
- Syne1 (spectrin repeat containing nuclear envelope protein 1): involved in, IMP PMID:23863972

Identifier: GO:1903353
Synonyms: regulation of nuclear organisation; regulation of nuclear organization
Parent terms: is a regulation of organelle organization
Regulates: regulates nucleus organization
